Organism: Caenorhabditis elegans
Source: Alliance of Genome Resources curated wild-type expression

Genes expressed here (32):
- klp-6 (Kinesin-like protein): (Nematoda Life Stage, in situ reporter) PMID:15753033
- nphp-1 (Nephrocystin-1-like protein): (Nematoda Life Stage, in situ reporter) PMID:15817158
- stam-1 (Signal transducing adapter molecule 1): (Nematoda Life Stage, in situ reporter) PMID:17581863
- ins-2 (putative insulin-like peptide beta-type 2): (Nematoda Life Stage, in situ reporter) PMID:11274053
- arl-6 (ADP-ribosylation factor-like protein 6): (Nematoda Life Stage, in situ reporter) PMID:15314642
- flp-17 (FMRF-Like Peptide): (Nematoda Life Stage, in situ reporter) PMID:15081363
- bbs-2 (BBSome complex member bbs-2): (Nematoda Life Stage, in situ reporter) PMID:14520415
- flp-5 (GAKFIRF-amide): (Nematoda Life Stage, in situ reporter) PMID:15081363
- ldb-1 (LIM domain-binding protein 1;LIM interaction domain-containing protein): (Nematoda Life Stage, in situ reporter) PMID:10993673
- osm-9 (Ion transport domain-containing protein): (Nematoda Life Stage, in situ reporter) PMID:18037411
- gly-2 (Alpha-1,6-mannosylglycoprotein 6-beta-N-acetylglucosaminyltransferase): (Nematoda Life Stage, in situ reporter) PMID:11937505
- che-13 (Intraflagellar transport protein che-13): (Nematoda Life Stage, in situ reporter) PMID:12651157
- bbs-8 (Tetratricopeptide repeat protein 8): (Nematoda Life Stage, in situ reporter) PMID:14520415
- osm-12 (BBSome complex member bbs-7): (Nematoda Life Stage, in situ reporter) PMID:14520415
- flp-6 (QQDSEVEREMM): (Nematoda Life Stage, in situ reporter) PMID:15081363
- atp-2 (ATP synthase subunit beta, mitochondrial): (Nematoda Life Stage, in situ reporter) PMID:15563610
- nphp-4 (uncharacterized protein): (Nematoda Life Stage, in situ reporter) PMID:15817158
- unc-130 (Forkhead box protein unc-130): (Nematoda Life Stage, in situ reporter) PMID:11018016
- cwp-5 (Coexpressed With Polycystins): (Nematoda Life Stage, in situ reporter) PMID:20223935
- lov-1 (Location of vulva defective 1): (Nematoda Life Stage, in situ reporter) PMID:15563610; (Nematoda Life Stage, in situ reporter) PMID:10517638
- bbs-1 (BBSome complex member BBS1): (Nematoda Life Stage, in situ reporter) PMID:14520415
- bbs-5 (BBSome complex member bbs-5): (Nematoda Life Stage, in situ reporter) PMID:15137946
- pkd-2 (Polycystin-2): (Nematoda Life Stage, in situ reporter) PMID:18261976; (Nematoda Life Stage, in situ reporter) PMID:11553327; 5 more
- ceh-13 (Homeobox protein ceh-13): (Nematoda Life Stage, in situ reporter) PMID:12812794
- mec-6 (Mechanosensory abnormality protein 6): (Nematoda Life Stage, in situ reporter) PMID:12478294
- sop-3 (Mediator complex subunit 1;Mediator of RNA polymerase II transcription subunit 1.1): (Nematoda Life Stage, in situ reporter) PMID:11171401
- arl-13 (ADP-ribosylation factor-like protein 13B): (Nematoda Life Stage, in situ reporter) PMID:15314642
- mab-20 (Semaphorin-2A): (Nematoda Life Stage, in situ reporter) PMID:10648234
- eat-20 (Abnormal pharyngeal pumping eat-20): (Nematoda Life Stage, immunohistochemistry) PMID:10655217
- osm-5 (Intraflagellar transport protein 88 homolog): (Nematoda Life Stage, immunohistochemistry) PMID:11290289; (Nematoda Life Stage, in situ reporter) PMID:11290289
- mab-3 (Protein male abnormal 3): (Nematoda Life Stage, in situ reporter) PMID:11003845
- che-2 (WD_REPEATS_REGION domain-containing protein): (Nematoda Life Stage, in situ reporter) PMID:10518500

Structure: R5BR
Post-embryonic cell of pedigree V6R.ppppaapa, male sensory rays, neuron, darkly staining tip, open to outside.
Identifier: WBbt:0004021
Synonyms: V6R.ppppaapa
Parent terms: is a post-embryonic cell; is a R5B; part of ray 5 right
